Disease: Rickettsia Infections
Species: Rattus norvegicus
Database: Rat Genome Database disease ontology annotations
Description: Infections by the genus RICKETTSIA.
Identifier: DOID:9007347
Synonyms: Rickettsia Infection
Parent terms: is a Rickettsiaceae Infections
Child terms with annotated genes: spotted fever (4)
Evidence codes: ISO sequence orthology

Genes annotated directly (1):
- Rapgef3 (Rap guanine nucleotide exchange factor 3): ISO from CTD PMID:24218580

Further genes annotated to more specific terms (4):
- C3 (complement C3)
- Cfb (complement factor B)
- Cxcl10 (C-X-C motif chemokine ligand 10)
- Cxcl9 (C-X-C motif chemokine ligand 9)
